Organism: Homo sapiens
Source: Harmonizome dataset DISEASES Text-mining Gene-Disease Association Evidence Scores
Set type: disease
Association: gene-disease associations from automated text-mining of biomedical literature
Measurement: association by text-mining

Genes (7):
TMTC1 TCHH COL6A1 PTCH1 TTR FTL FTH1

Gene set: brown-sequard syndrome
